# Smad2 (SMAD family member 2)

Organism: Mus musculus
Source: ChIP-Atlas target genes
Method: ChIP-seq peaks within 1 kb of the transcription start site, averaged over public experiments; at most 1,000 genes are listed

Genes ranked by mean peak score (1000):
Mpp7, Skil, Ccny, Smad7, Sspn, Lgr4, Mtf2, Chst15, Clcn4, Lefty1, Tent4a, Sfi1, Cltc, Ubr7, Kmt2a, Cyp51, Gnb2, Ccn2, Pmepa1, Ccdc88a, Smad6, Ctnna1, Mkx, Ubr5, Tom1,
Olfm2, Ywhae, Nfat5, Asmt, Dynlt2a2, Dynlt2a3, Gatad2b, Mob4, Tcte3, Brpf1, Bmpr2, Sun1, Kat6a, Cnpy1, Denr, Ermardl1, Trib1, Klf10, Zfp148, Ndel1, Csnk1g2, Xtbd1, Il6ra, Ssbp2, Ncbp3,
Tbc1d9, Nanog, Atad2b, Ermardl2, Dhx32, Bambi, Lrp6, Gmeb2, Zfp341, Mapk9, Ap1g1, Rgs12, Zfp335, Rbpj, Scaf11, S100a10, Kmt2c, Cpsf1, Tomm20, Opa3, Pdpr, Calm2, Seh1l, Usp3, Adnp,
Polr1has, Polr1h, Gabpb1, H4f16, Ogdhl, Lrp12, Zfp9, Odc1, Dcaf10, Abcg2, Cdkn2aip, Notch3, Chd9, Calm3, Efcab11, Tdp1, Eps15, Snx12, Znrf1, Asap2, Alkbh3, Zfp654, Cggbp1, Zfp518b, Ilf3,
Tmem154, Sde2, 1110002E22Rik, Tbl2, Il17rd, Celf6, Fermt1, Myl6b, Usp47, Urgcp, Faf1, Banp, Rtn4, Marchf8, Hey1, Tsc1, Meaf6, Hrh1, Snai3, Ccdc9, Ctcf, Pxk, Fbxl3, Pou5f1, Rbm25,
Manf, P4hb, Scaf8, Ulk2, Map2k1, Tnfrsf12a, Homer3, Ankrd10, Ldlrad4, Spata1, Gng5, Ccdc68, Map3k2, Rif1, Chchd2l2, Fcho2, Bltp2, Arhgap12, Blcap, Ermard, Dnpep, Vdac3, Rev1, Smurf2, Nrep,
Avl9, Map4, Atxn7l2, Slc39a13, Rfx4, Srek1, Gtf2a1, Yme1l1, Mastl, Oasl1, Mbd3, Ttc14, Gm2237, Rubcn, Iqsec3, Fam110a, Chek1, Wwc2, Myo1d, Stmn1, Akap19, Trip12, Fbxo36, Trim59, Sik2,
Nme1, Tsga10, Chrac1, Mknk2, Smarca5, Coq8b, Kbtbd7, Rab18, Fyttd1, Rab33b, Kras, Klf3, Zfp609, Zbed4, Ptp4a1, Esyt2, Irgm1, Sh3glb1, Nol8, Cenpp, Atad2, Hspe1, Hspd1, Nxph3, Ell2,
Pja2, Zc3h6, Fbh1, Ankrd16, Cdc73, Nsfl1c, Mtg1, Klf11, Ubn2, Vmn2r12, Srd5a3, Pnp, Shisa5, Hes6, Mib2, Ccni, 2010109A12Rik, Eif5a, H3c15, H3c14, Bptf, Mthfr, Clcn6, Utp3, Notch2,
Kansl3, Zfand3, Nup54, Dffb, Cep104, Mcf2l, Kbtbd3, Aasdhppt, Smim14, Tulp4, Ddx5, Cep95, Hmga1, Ankrd50, Wtap, Pten, Zfp511, Tubgcp2, Uspl1, Tbl1xr1, Stat3, Thoc1, Zbtb44, Cldn4, Amz2,
Tab1, Btbd9, Pabpc1, Acvr1, Pdia3, Catsper2, Tob2, Vamp1, Irf2bpl, Pde4b, Mrpl21, Ighmbp2, Ptp4a2, Usp53, Klhl1, Samd1, Rnf115, Polr3c, Fbxo5, Slc44a1, Zcrb1, Pphln1, Cic, Dapk2, Uchl5,
Ro60, Gadd45g, Ptprn, Rpl37, Mrpl39, Desi2, Trpm3, Ube2j2, Dcaf11, Erf, Zdhhc5, Sphk2, Rps29, Tef, Syncrip, Polr1g, Phf10, Saraf, Pole4, Pkm, Boll, Calm1, Mideas, Mrps33, Marchf7,
Smarcd1, Aspscr1, Nrbf2, Eif4b, Ctnnb1, 2610528J11Rik, Ubtd1, Mms19, Cyp1b1, Ppp1r13l, Mettl25, Ccdc59, Tomt, Lamtor1, Lama5, Cenpu, Pcx, Baz1b, Kdm1a, Setd5, Fblim1, H2ac18, H2az2, Fam3c, Usp42,
Nr1d1, Klf4, Hif1a, Ythdf2, Plec, Lactb2, Ift46, Sp5, Gtf3c6, Rap2a, U2surp, H2ac19, Get4, Crem, Atg101, Slc27a1, Stag1, Pim1, Zmym6, Tmco1, Vdac2, Upp2, Btbd8, Rcl1, Arl15,
Btbd7, Rasal2, Upp1, Slc39a3, Sdk1, Ube2b, Ndufs7, AW549877, Myl12a, Dclre1b, Ap4b1, Tut7, Nup153, Khsrp, Frg2f1, Foxj3, Pcgf5, Vps8, H4c12, Pip4p2, Dck, Stk32a, Socs2, Etv1, Ncam1,
Pcbp2, Pip4p1, Phf20l1, Tbc1d10b, Mylpf, Mphosph9, Mtrfr, Nub1, Ints10, Carm1, Adnp2, Dcp1a, Cilk1, Dstn, Rnf32, Smc6, Gen1, Stx16, Phip, Hsp90ab1, Krt8, Rc3h1, Zfp819, Sugp2, Armc6,
Ints7, Dtl, Rmi1, Hnrnpk, Rad54l2, B4galt7, Hdac2, Zfp523, Tjp2, Smg1, Scrt2, Mgat1, Phc1, Ep400, Vapa, Mllt10, Vkorc1l1, Utp14b, Acsl3, Tnpo1, Pdlim3, Coq10b, Cd55, Gspt1, Eif3d,
H4c3, Brf1, Plekhg1, Kdm3a, Zfat, Chmp4c, Abca2, Eif5, Ppp1r36, Mrpl30, Mitd1, Map7, Whrn, H4c18, Unk, Zcwpw2, Azi2, Uckl1, D5Ertd579e, Mrps18c, Helq, Herpud2, Samd4b, Kmt2d, Atxn2l,
Zbtb2, Rnf38, Kmt5b, S100a3, Kmt2e, Pou2f1, Rex1bd, Tbl1x, Tinf2, Gse1, Shld2, Glud1, Ube2d2a, Qtman, Gsk3b, Isy1, Ccnd3, Cox14, Sgo1, Ankrd11, Pafah1b1, Hmga1b, Fbxo9, Tcf4, H3f3a,
Cux1, Hnrnpa2b1, Gnb1, Cbx3, Zfp36, Ptbp1, Ubxn6, Gid4, Zfp219, Ankrd6, Gpx1, Med23, Fam149b, Ecd, Kpnb1, Gmfg, Usp9x, Pik3r3, Sntb2, Fubp3, Cd164, Brd3, Plekhh1, Tmem119, Dennd6b,
Tent4b, Brwd1, Crebl2, Nop14, Grk4, Tnks2, Babam2, Gtf3c5, Sp1, Kat6b, Tada2a, Dclk1, Prrc2a, Hmgb1, Abtb1, Ubxn7, Mmgt2, Lrrc75a, Zfp384, Epb41l2, Thrap3, Nbeal1, Gorasp2, Rab1a, Hnrnph1,
Insr, Olr1, Cipc, Trmt2a, Ranbp1, A630076J17Rik, Mllt1, Nr1d2, Epc1, Ark2n, Setd3, Mrpl44, Ccnk, Htra2, Ppp1ccb, Ppp1cc, Ptprz1, Ipo5, Srcap, Kctd9, Cdca2, Stk38, Lipt2, Rhoq, Rbfox2,
Hmgxb4, Apbb2, Raph1, Ppat, Paics, Tagln2, Gtf2b, P4ha1, Tsc22d2, Maml3, Narf, Drg2, Ten1, Acox1, Nmt2, Zfp1, Hagh, Fahd1, Mios, Cd63, Cdk11b, Gls, Mtmr4, Spg11, Psip1,
Cbx5, Leng8, Ube2j1, Picalm, Rbx1, Cecr2, Arid1a, Crip2, Yif1b, Rassf8, Ifi204, Kansl1, Arl8b, Pgk1, Get1, Ptpn2, Tex2, Spry2, Rnf166, Mrpl12, Ctu2, Maz, Birc2, Slc5a6, Atraid,
Plag1, Dus1l, Trp53rkb, Pcbp1, Spin1, Pex3, Adat2, Rnf14, Esco1, Gjb4, Ftl1, Eif4e2, Ifrd1, Dpy19l4, Rcbtb1, Dgat1, Prr14l, H1f2, Slc25a25, Pld3, 2310022A10Rik, Gclm, Rock1, Zfp438, H4c11,
Aff4, Crybg2, Rapgef4, Hdac4, Sbk1, Ankhd1, Gsc, Zfp367, Tmem198, Chpf, Phf20, Hjurp, A730008H23Rik, Tmx4, Tmem65, Cripto, Tbc1d14, Cbfa2t2, Lamp1, Atp5mj, Elf2, H4c14, Rybp, Slc9a1, Adipor2,
Mtch2, Ing5, Caprin1, Ankrd55, Ss18, Klf16, Ccdc194, Rhpn2, Ccdc126, Susd6, Ppp1cb, Kctd6, Cuta, Rab8a, Pou4f1, Polr2a, Zfp868, Ist1, Rab15, Gatad2a, Snn, Nfkbiz, Naa40, Slbp, Rpia,
Nudt9, Upf2, Rpl18, Vamp4, Pradc1, Cct7, Gm10406, Mier1, Mnt, Nsmce4a, Mterf1b, Ppfibp1, Ube2d3, Rheb, Nvl, Trim41, Pgm2l1, Vill, Rfx1, Atp1a1, Clptm1l, Id1, Ppp1r10, Cpsf4l, Cfap20,
Naif1, Srebf1, Ppp1r2, Stam, Rad51ap1, Ferry3, Yipf2, Timm29, Ell, Ap3b2, Ube4b, Cln5, Rnf11, Mterf1a, Mphosph10, Mcee, Ptov1, Fra10ac1, Sesn1, Ptpn12, Evi5l, Mmaa, Eogt, Tpgs2, AW554918,
Arl4a, Eif4g1, Syt7, Lnpep, Prss22, Gpr21, Mndal, Cdan1, Prickle4, Frs3, Odf2, Arid2, Ndrg1, Hdgfl2, Fbxo6, Raly, Ywhag, Serf2, Cand1, Plekhf2, E2f3, Pipox, Ccdc107, Ywhah, Hapstr1,
Mat2a, Gpatch8, Rhbdd3, Ewsr1, Ankmy1, Rsph4a, Leprotl1, Pdlim5, Klhl2, Ncbp2, Ncbp2as2, Ankrd40, Arhgap35, Golga5, G2e3, Cc2d1b, Lsm14b, Xpnpep3, St13, Ube3c, Tob1, Arhgef12, Atg16l2, Fitm2, Fbxo27,
Braf, Fasn, Dhrs13, Pds5a, Lsm14a, Rab3gap2, Ints15, Polr2b, Noa1, Cnnm3, Ccne2, Wdr4, Stx18, Nfyb, Hmgn1, Med11, Sirt1, Pet117, Kat14, Uros, Mob3a, Izumo4, Bccip, Rnf7, Cdc42bpb,
Tomm40, Tubd1, Rps6kb1, Spen, Hnrnpf, Mcoln1, Ikzf5, Acadsb, Themis3, Cfap298, Pcmtd1, Fchsd2, Urb2, Taf5l, Txlna, Mrps18b, Api5, Ascc1, Anapc16, Tcf3, Micall1, Atosa, Ankrd28, Rdm1, Smarca4,
Wiz, Snrnp70, Ppm1a, Mboat2, Ntmt1, Erdr1x, Spring1, Rnft2, Psph, Cct6a, Ovca2, Mrpl1, Dnaja2, Ogfod3, Hexd, Zfp869, Zfp142, Napa, Bcs1l, Higd1a, Ddost, Cep55, Lonp1, Catsperd, Xylb,
Mrps28, Ube2k, Tiparp, Rwdd1, Mapkapk5, Snx18, Shb, Cd109, Foxp2, Skic2, Nelfe, Arhgap17, Cxxc4, Zpbp2, Ube2r2, Pus10, Cd38, Erc1, Eif1ad, Ccdc90b, Banf1, Tmem17, Ing1, Khdrbs1, Hes1,
Abcg1, Hps5, Gtf2h1, Srd5a1, Nsun2, Kdm5b, Txndc9, St3gal2, Eif5b, Rara, Actr3, Hmgn2, Epb41l4a, Utp18, Mbtd1, Mesd, Tbpl1, Nsun6, Eed, Arl5b, Zfp959, Abhd10, Dctn4, Kif7, H3f3b,
Zfp276, Vps9d1, Pcif1, Atf7, Rabgap1, Jak2, Mrps23, Rnf170, Pak1, Hook3, Hs6st1, Uevld, Poldip3, Nedd4, Ube2i, Otud1, Exoc2, Usp5, Tmem192, Cdca3, Smim1, Txnl4b, Dhx38, Cd40, Ap2a1,
Gdpgp1, Cib1, Sct, Mief1, Tfb2m, Cnst, Usp12, Cluh, Ppfia3, Oga, Smim48, Mtss2, Ppp1r12a, Wwp1, Nenf, Mfap3l, Itgb1, Usp20, BC005624, Sgms1, Adrm1, Phf7, Bap1, Pkd1, Apba1,
Slc22a5, Cetn3, Mafg, Cdh10, Zzz3, Spty2d1, H4c1, Hint3, Neurl4, Man1c1, 2810408A11Rik, Mtx1, Cnot6, Spire1, H4c17, Dusp1, Hs1bp3, Rpl22, Arl2, Serinc3, Rock2, Gne, Col7a1, A430005L14Rik, Wdfy2,
Map3k12, Rnf103, Sprr1a, Rab40c, Rab2a, Washc2, Fxr2, Col1a1, Msh3, Dhfr, Paqr3, Atl2, Psmd3, Prickle1, Nipsnap2, E2f7, Fbrsl1, Cyrib, Zfp62, Nagk, Has3, Timm10, Cdk20, Cdk4, Selenot
